Organism: Homo sapiens
Source: Harmonizome dataset GWASdb SNP-Disease Associations
Set type: disease
Association: gene-disease associations by manual GWAS curation
Measurement: genetic association by data aggregation from genome-wide association and other genetic association studies

Genes (15):
- APOE (apolipoprotein E)
- TOMM40 (translocase of outer mitochondrial membrane 40)
- LPA (lipoprotein(a))
- LDLR (low density lipoprotein receptor)
- DNAH11 (dynein axonemal heavy chain 11)
- LRFN2 (leucine rich repeat and fibronectin type III domain containing 2)
- HMGCR (3-hydroxy-3-methylglutaryl-CoA reductase)
- ABCG8 (ATP binding cassette subfamily G member 8)
- SLCO1B1 (solute carrier organic anion transporter family member 1B1)
- APOC1 (apolipoprotein C1)
- FBXO11 (F-box protein 11)
- CETP (cholesteryl ester transfer protein)
- ABCC2 (ATP binding cassette subfamily C member 2)
- PLCXD2 (phosphatidylinositol specific phospholipase C X domain containing 2)
- RELN (reelin)

Gene list: esophagus squamous cell carcinoma
An esophageal carcinoma that derives_from epithelial squamous cells located_in the esophagus. (Human Disease Ontology, DOID_3748)
Link: http://jjwanglab.org/gwasdb/gwasdb2/gwasdb2/go_trait/DOID:3748
